ABaraappa
Caenorhabditis elegans, Alliance of Genome Resources curated wild-type expression

embryonic cell

Identifier: WBbt:0005978
Parent terms: is a embryonic cell

Genes expressed here (7):
- pes-1 (Forkhead box protein pes-1): (Nematoda Life Stage, in situ reporter) PMID:8162851
- egl-18 (Putative transcription factor egl-18): (Nematoda Life Stage, in situ reporter) PMID:11532911
- elt-6 (Transcription factor elt-6): (Nematoda Life Stage, in situ reporter) PMID:11532911
- ref-1 (Regulator of fusion ref-1): (Nematoda Life Stage, in situ reporter) PMID:16376329
- ceh-36 (Homeobox protein ceh-36): (Nematoda Life Stage, in situ reporter) PMID:21041366
- pha-4 (Defective pharyngeal development protein 4): (Nematoda Life Stage, in situ reporter) PMID:18587405
- hlh-2 (Helix-loop-helix protein hlh-2): (Nematoda Life Stage, immunohistochemistry) PMID:9187144
